# Cul4B-RING E3 ubiquitin ligase complex

Organism: Danio rerio
Source: Gene Ontology annotations
Aspect: cellular component
Evidence codes: IBA biological aspect of ancestor; IEA electronic annotation; ISS sequence or structural similarity

A ubiquitin ligase complex in which a cullin from the Cul4B subfamily and a RING domain protein form the catalytic core; substrate specificity is conferred by unknown subunits.

Genes annotated directly (2):
- cul4b (cullin 4B): part of, IBA; IEA
- dtl (denticleless E3 ubiquitin protein ligase adapter): part of, ISS

Identifier: GO:0031465
Synonyms: cullin-RING ligase 4B
Parent terms: is a Cul4-RING E3 ubiquitin ligase complex
